Clinodactyly
Homo sapiens, Enrichr library GeDiPNet 2023

Set type: genes associated with a disease
Resource: http://gedipnet.bicnirrh.res.in/

Genes (170):
IGF2, PIEZO2, YY1AP1, SMC1A, PGAP2, DVL3, INS, SPRTN, RAB11B, NPAP1, PWRN1, STAMBP, DCHS1, PHIP, KCNQ1, SOX11, CEP57, PAX3, BRCA1, GJA1, IGF1R, PIGL, SSR4, POLE, MAGEL2,
PAH, CDH1, LRP6, MAP2K1, MCTP2, KCNJ11, TRIO, SIN3A, SMAD4, EZH2, TRAF7, PIK3R1, ABL1, TCF4, IFT122, ANKRD11, CDC6, ITCH, HERC2, INTU, CSNK2A1, SNHG14, BCL2L14, GCK, FLNA,
NIN, KIAA0753, SNORD116-1, DLX3, CHSY1, TFAP2A, DSP, BCOR, ALX3, SF3B4, PUM1, ATRX, DVL1, CDC42, PGAP3, ERMARD, PIGO, DDX11, WNT7A, G6PC3, NPR2, NEK1, FBXO11, CLCF1, POR,
CDK10, FGD1, TNNT3, CCDC22, IRX5, SNORD115-1, IGF1, HUWE1, XYLT1, RPL10, KIF15, NOG, SOX4, NXN, SATB2, SALL1, KLHL7, OFD1, MED12, COL2A1, CACNA1G, PUF60, TMEM216, PHGDH, MAP3K7,
SOX5, WNT5A, SLC35A1, WDR35, NAA10, HNRNPK, ABCC8, MKRN3, TCTN3, ATR, KIFBP, DACT1, PIGY, POC1A, NDN, ROR2, CPLANE1, PTPN11, CD96, FLI1, SNRPN, GJB2, PDE6D, HEPHL1, PWAR1,
RPS6KA3, COLEC10, ALG3, TBX5, COG5, ESCO2, TRIP12, TTPA, KIF7, BLTP1, KDM5C, PDX1, NSMF, MTM1, POMP, LMNA, PIGW, CKAP2L, SLC29A3, NCAPG2, ARID2, NUP107, DPF2, MKS1, MED13L,
PIGV, BPTF, TRPV4, ALX1, GPC4, SPART, CLPB, PCGF2, FAT4, SNX14, MKRN3-AS1, BRAF, CDK13, MAN1B1, RBM10, TFAP2B, TBX22, COG8, FAM149B1, ZMPSTE24
